GO term: endoplasmic reticulum
Species: Dictyostelium discoideum
Database: Gene Ontology annotations
Description: The irregular network of unit membranes, visible only by electron microscopy, that occurs in the cytoplasm of many eukaryotic cells. The membranes form a complex meshwork of tubular channels, which are often expanded into slitlike cavities called cisternae. The ER takes two forms, rough (or granular), with ribosomes adhering to the outer surface, and smooth (with no ribosomes attached).
Identifier: GO:0005783
Synonyms: ER
Parent terms: is a intracellular membrane-bounded organelle; part of cytoplasm; part of endomembrane system
Child terms with annotated genes: endoplasmic reticulum lumen (13); rough endoplasmic reticulum (7); endoplasmic reticulum quality control compartment (1); endoplasmic reticulum exit site (10); perinuclear endoplasmic reticulum (2); endoplasmic reticulum subcompartment (266); endoplasmic reticulum protein-containing complex (56)
Aspect: cellular component
Evidence codes: EXP inferred from experiment; IBA biological aspect of ancestor; IDA direct assay; IEA electronic annotation; ISS sequence or structural similarity; TAS traceable author statement

Genes annotated directly (30):
- DDB_G0284253 (hypothetical protein): is active in, IBA | located in, IDA PMID:29877566
- DDB_G0277237 (hypothetical protein): located in, IDA PMID:24128258
- crtA (hypothetical protein): located in, IDA PMID:11726513; IEA
- V4-7 (peptidase S8 and S53 domain-containing protein): located in, IDA PMID:28546289
- cln5 (hypothetical protein): is active in, IDA (part of asexual reproduction) PMID:29128403
- aph1 (gamma-secretase subunit Aph-1): located in, IDA PMID:30806144
- DDB_G0274969 (phospholipid/glycerol acyltransferase): is active in, IBA | part of, IDA PMID:32675052
- ncstn (gamma-secretase subunit): located in, IDA PMID:30806144
- pdsA (cAMP phosphodiesterase): located in, IDA (existence overlaps chemotaxis to cAMP) PMID:19477920
- DDB_G0279823 (hypothetical protein): colocalizes with, IDA PMID:28835546
- DDB_G0278115 (DUF829 family protein): located in, IDA PMID:24036346
- ireA (IRE family protein kinase): is active in, IBA | located in, IDA PMID:29632077
- alg10 (dolichyl-phosphate-glucose alpha-1,2-glucosyltransferase): is active in, IBA | part of, ISS
- DDB_G0272192 (hypothetical protein): part of, IDA PMID:32087303
- cnxA (hypothetical protein): located in, IDA PMID:11726513; IDA PMID:15527790; IEA
- DDB_G0281639 (GTP-binding protein): is active in, IDA PMID:40300029
- nup210 (nucleoporin 210): located in, TAS PMID:35159217
- smt1 (hypothetical protein): is active in, IBA | located in, IDA PMID:24036346; ISS
- sppA (S1P phosphatase): located in, ISS; ISS PMID:15059942
- vilA (hypothetical protein): located in, IDA PMID:12857859
- vmp1 (TMEM49 family protein): colocalizes with, IDA PMID:20009561 | is active in, IBA | located in, EXP PMID:18550798; IEA
- eloA (GNS1/SUR4 family protein): located in, ISS PMID:18621026
- dia2 (hypothetical protein): located in, IDA PMID:17825085; IEA
- acrA (adenylate cyclase): located in, IDA PMID:20966074
- modA (alpha-glucosidase II): located in, TAS PMID:2505671; IEA
- poxA (animal heme peroxidase family protein): located in, IDA PMID:29242189
- pdi1 (protein disulfide isomerase): is active in, IBA | located in, IDA PMID:9428745; IEA
- DDB_G0291600 (hypothetical protein): located in, IDA PMID:24036346
- psenB (peptidase A22 family protein): located in, IDA PMID:24463814
- racH (Rho GTPase): part of, IDA PMID:17004322

Genes annotated directly: is active in, IBA (140):
acbd6, alg1, copG, cutA, DDB_G0267952, DDB_G0268236, DDB_G0268746, DDB_G0268754, DDB_G0268970, DDB_G0269560, DDB_G0269848, DDB_G0269908, DDB_G0270746, DDB_G0271308, DDB_G0271700, DDB_G0272006, DDB_G0272911, DDB_G0272933, DDB_G0273193, DDB_G0273477, DDB_G0273557, DDB_G0273739, DDB_G0274251, DDB_G0274537, DDB_G0274723,
DDB_G0274739, DDB_G0274785, DDB_G0274887, DDB_G0275025, DDB_G0275039, DDB_G0275049, DDB_G0275331, DDB_G0275359, DDB_G0275529, DDB_G0275869, DDB_G0276017, DDB_G0276225, DDB_G0276567, DDB_G0276997, DDB_G0277427, DDB_G0277559, DDB_G0277625, DDB_G0278239, DDB_G0278663, DDB_G0279279, DDB_G0279395, DDB_G0279825, DDB_G0280329, DDB_G0280375, DDB_G0280423,
DDB_G0280457, DDB_G0280525, DDB_G0280773, DDB_G0281021, DDB_G0281259, DDB_G0281429, DDB_G0282267, DDB_G0282313, DDB_G0283039, DDB_G0284391, DDB_G0284393, DDB_G0284395, DDB_G0284423, DDB_G0284603, DDB_G0284643, DDB_G0285921, DDB_G0286511, DDB_G0286811, DDB_G0287759, DDB_G0287823, DDB_G0288001, DDB_G0288523, DDB_G0288599, DDB_G0289065, DDB_G0289259,
DDB_G0289729, DDB_G0289733, DDB_G0290291, DDB_G0290393, DDB_G0290653, DDB_G0291259, DDB_G0291332, DDB_G0291436, DDB_G0292918, DDB_G0293378, DDB_G0293930, DDB_G0294380, DDB_G0295811, dnajc3, dpm2-1, dpm2-2, empA, empB, empC, ergic3, fcsA, ggtA, glk, golt1, gpsn2,
impA, irlA, irlB-1, irlB-2, irlC, irlD, irlE, irlF-1, irlF-2, kdelr, pdi2, pemtA, pemtB, pigL, pigQ, pigW, rab1A, rab1B, rab1D, rab1E, rabA, rabC, rabF1-1, rabF1-2, rabS,
rabU, rabW, rabY, rsmM, sac1, sec20, sglA, sptA, sqle, ssr1, ssr3, tmem33, tmem56A, tmem56B, tmem56C

Genes annotated directly: is active in, IBA | located in, ISS (4):
- alg3 (dolichyl-phosphate-mannose alpha-1,3-mannosyltransferase)
- erg2 (C-8 sterol isomerase)
- ebp (hypothetical protein)
- crsA (ceramide synthase)

Genes annotated directly: located in, IEA (28):
- arsA (arsenite transport subunit A)
- DDB_G0273467 (hypothetical protein)
- DDB_G0273579 (hypothetical protein)
- DDB_G0274175 (hypothetical protein)
- DDB_G0275851 (OS-9-related protein)
- DDB_G0278643 (hypothetical protein)
- DDB_G0280235 (DUF1682 family protein)
- DDB_G0281775 (hypothetical protein)
- DDB_G0285823 (peptidase M28 domain-containing protein)
- DDB_G0287543 (BCAP29/BCAP31 family protein)
- DDB_G0287697 (hypothetical protein)
- DDB_G0288849 (hypothetical protein)
- DDB_G0289621 (hypothetical protein)
- DDB_G0293034 (hypothetical protein)
- DDB_G0295729
- iplA (Ca2+ channel)
- ksrA-1 (3-dehydrosphinganine reductase)
- ksrA-2 (3-dehydrosphinganine reductase)
- ost1 (dolichyl-diphosphooligosaccharide-protein glycotransferase)
- psmF1 (proteasome inhibitor PI31 subunit)
- rab24 (Rab GTPase)
- rer1 (hypothetical protein)
- spc3 (microsomal signal peptidase subunit)
- ssr2 (translocon-associated protein subunit beta)
- tmem93 (DUF786 family protein)
- trappc2 (trafficking protein particle complex subunit 2)
- trappc3 (trafficking protein particle complex subunit 3)
- wimA (hypothetical protein)

Genes annotated directly: is active in, IBA | located in, IEA (12):
DDB_G0275381, psmG1, DDB_G0293170, DDB_G0285333, icmA-2, DDB_G0290221, DDB_G0280993, fcsB, icmA-1, DDB_G0277051, DDB_G0282683, grp94

Genes annotated directly: located in, ISS; IEA (6):
dgtB prdx4 srp54 srp68 srp72 trappc4

Genes annotated directly: located in, ISS (6):
alg9, DDB_G0286833, npl4, pigH, pigN, sec61a

Further genes annotated to more specific terms (216):
DDB_G0277419 ugt1 DDB_G0278683 scfd1 DDB_G0276243 alg12 sep15 DDB_G0282209 pssA DDB_G0281489 DDB_G0275543 DDB_G0281369 alg2 pigM DDB_G0276523 smp3 alg11 pigC swp1 spc1 DDB_G0292032 dgtA DDB_G0276251 DDB_G0272012 cdsA
DDB_G0285681 DDB_G0273093 DDB_G0277313 DDB_G0287847 spc2 derl1 DDB_G0289891 pigB DDB_G0290801 DDB_G0286165 vps13A DDB_G0285705 erg24 DDB_G0282229 DDB_G0271012 pigT DDB_G0278773 sec31 DDB_G0287509 accA hmgB sec23 pigA DDB_G0277997 DDB_G0282011
DDB_G0287617 abpD ost4 DDB_G0269782 DDB_G0274669 pigF DDB_G0275061 grlA derl2 DDB_G0288641 hmgA DDB_G0272144 DDB_G0288847 DDB_G0268048 DDB_G0288293 DDB_G0286993 DDB_G0282057 DDB_G0286167 wbp1 cyb5B tmem111 DDB_G0278059 pigK vti1B pigS
DDB_G0279437 DDB_G0289985 sre1 sec61b fdfT vamp7B mipp1 sarA DDB_G0270160 DDB_G0283667 DDB_G0270698 DDB_G0293704 alg8 rcdK DDB_G0271066 DDB_G0278113 DDB_G0277573 DDB_G0292186 ctaA rtnlc cyb5r1 DDB_G0282483 DDB_G0271120 dolpp1 ufd1
DDB_G0278277 DDB_G0295773 gnt10 DDB_G0277093 DDB_G0270312 DDB_G0269942 sarB DDB_G0270946 DDB_G0272678 zmpste24 DDB_G0281323 DDB_G0276445 DDB_G0289061 DDB_G0291468 dynE mmgt gnt9 DDB_G0293934 rft1 DDB_G0278709 alg7 dcd3B gemA sec24l DDB_G0279173
DDB_G0269602 DDB_G0289961 sec13 dpm3 DDB_G0285587 tmem208 DDB_G0281099 DDB_G0270150 vti1A DDB_G0267448 DDB_G0279479 dgat2 DDB_G0273105 DDB_G0282215 DDB_G0271830 stt3 DDB_G0275853 srpR DDB_G0283855 DDB_G0280145 DDB_G0292570 DDB_G0288801 DDB_G0277569 DDB_G0285365 DDB_G0272406
ost3 dcd3A sec61g DDB_G0270268 DDB_G0282197 alg6 DDB_G0269430 DDB_G0287645 DDB_G0289057 yipf5 comA DDB_G0275951 DDB_G0288929 DDB_G0283759 srpRB DDB_G0284777 DDB_G0280891 DDB_G0284969 vamp7A psenA DDB_G0285689 pigO DDB_G0271814 psenen DDB_G0275287
grlJ DDB_G0275849 DDB_G0270284 DDB_G0282241 DDB_G0283271 DDB_G0269994 DDB_G0288325 sec11 sptB DDB_G0271358 DDB_G0283055 DDB_G0291374 DDB_G0286131 DDB_G0275765 DDB_G0289011 DDB_G0269788 DDB_G0270040 pigX dgat1 redB DDB_G0278805 selk DDB_G0274475 DDB_G0292396 DDB_G0273837
sglB DDB_G0277149 DDB_G0269432 ost2 sec24 DDB_G0273813 DDB_G0278979 DDB_G0287287 DDB_G0271968 osbH DDB_G0267942 DDB_G0279611 gol DDB_G0292836 DDB_G0271044 DDB_G0268452
